Central memory T cell, Peritoneal fluid
Homo sapiens, CellMarker 2.0

Cell Ontology: CL:0000813
Papers: Mass cytometry analysis reveals a distinct immune environment in peritoneal fluid in endometriosis: a characterisation study. BMC medicine 2020 (PMID 31907005)
Tissue: Peritoneal fluid
Condition: normal

Marker genes (1):
- CCR7 (C-C motif chemokine receptor 7): experiment (PMID 31907005)
